# positive regulation of somatic stem cell population maintenance

Organism: Rattus norvegicus
Source: Gene Ontology annotations
Aspect: biological process
Evidence codes: IEA electronic annotation; ISO sequence orthology

Any process that activates or increases the frequency, rate or extent of somatic stem cell population maintenance.

Genes annotated directly (2):
- Lbh (LBH regulator of WNT signaling pathway): involved in, ISO
- Tp63 (tumor protein p63): involved in, IEA; ISO

Identifier: GO:1904674
Synonyms: up regulation of somatic stem cell population maintenance; up-regulation of somatic stem cell population maintenance; upregulation of somatic stem cell population maintenance
Parent terms: is a positive regulation of stem cell population maintenance; is a regulation of somatic stem cell population maintenance
Regulates: positively regulates somatic stem cell population maintenance
